GO term: cytokine receptor activity
Species: Bos taurus
Database: Gene Ontology annotations
Description: Combining with a cytokine and transmitting the signal from one side of the membrane to the other to initiate a change in cell activity.
Identifier: GO:0004896
Parent terms: is a transmembrane signaling receptor activity; is a immune receptor activity
Child terms with annotated genes: interleukin-33 receptor activity (2); ciliary neurotrophic factor receptor activity (4); erythropoietin receptor activity (1); growth hormone receptor activity (2); interferon receptor activity (2); interleukin-1 receptor activity (8); interleukin-2 receptor activity (2); interleukin-5 receptor activity (1); interleukin-6 receptor activity (2); interleukin-7 receptor activity (1); interleukin-10 receptor activity (1); interleukin-11 receptor activity (2); oncostatin-M receptor activity (3); prolactin receptor activity (2); chemokine receptor activity (27); glial cell-derived neurotrophic factor receptor activity (4); interleukin-13 receptor activity (1); interleukin-12 receptor activity (2); interleukin-17 receptor activity (8); leptin receptor activity (1); thrombopoietin receptor activity (1); interleukin-18 receptor activity (2); interleukin-15 receptor activity (3); interleukin-16 receptor activity (1); interleukin-22 receptor activity (2); interleukin-23 receptor activity (2)
Aspect: molecular function
Evidence codes: IBA biological aspect of ancestor; IEA electronic annotation

Genes annotated directly (4):
- CD74 (CD74 molecule): enables, IBA; IEA
- CD44 (CD44 molecule): contributes to, IEA; IBA
- IL22RA1 (interleukin 22 receptor subunit alpha 1): enables, IBA; IEA
- IL31RA (interleukin 31 receptor A): enables, IBA; IEA

Genes annotated directly: enables, IBA (8):
IFNLR1 IL12RB1 IL22RA2 LOC529792 IL3RA IFNGR2 F3 IL20RA

Genes annotated directly: enables, IEA (22):
- CNTFR (ciliary neurotrophic factor receptor)
- CSF2RA (colony stimulating factor 2 receptor subunit alpha)
- CSF2RB (colony stimulating factor 2 receptor subunit beta)
- CSF3R (colony stimulating factor 3 receptor)
- CX3CR1 (C-X3-C motif chemokine receptor 1)
- EBI3 (Epstein-Barr virus induced 3)
- EPOR (erythropoietin receptor)
- GHR (growth hormone receptor)
- IL11RA (interleukin 11 receptor subunit alpha)
- IL12B (interleukin 12B)
- IL13RA1 (interleukin 13 receptor subunit alpha 1)
- IL20RB (interleukin 20 receptor subunit beta)
- IL23R (interleukin 23 receptor)
- IL2RB (interleukin 2 receptor subunit beta)
- IL4R (interleukin 4 receptor)
- IL5RA (interleukin 5 receptor subunit alpha)
- IL6R (interleukin 6 receptor)
- IL7R (interleukin 7 receptor)
- IL9R (interleukin 9 receptor)
- MPL (MPL proto-oncogene, thrombopoietin receptor)
- OSMR (oncostatin M receptor)
- PRLR (prolactin receptor)

Genes annotated directly: enables, IEA; IBA (8):
- IL6ST (interleukin 6 cytokine family signal transducer)
- LIFR (LIF receptor subunit alpha)
- LEPR (leptin receptor)
- IL13RA2 (interleukin 13 receptor subunit alpha 2)
- IL21R (interleukin 21 receptor)
- IL2RG (interleukin 2 receptor subunit gamma)
- IL12RB2 (interleukin 12 receptor subunit beta 2)
- IFNGR1 (interferon gamma receptor 1)

Further genes annotated to more specific terms (52):
ACKR1, ACKR2, ACKR4, CCR1, CCR10, CCR2, CCR3, CCR4, CCR5, CCR6, CCR7, CCR8, CCR9, CCRL2, CD4, CXCR1, CXCR2, CXCR3, CXCR4, CXCR5, CXCR6, GFRA2, GFRA3, GFRA4, GFRAL,
GPR25, GPR75, IFNAR1, IFNAR2, IL10RA, IL15RA, IL17RA, IL17RB, IL17RC, IL17RD, IL17RE, IL17REL, IL18R1, IL18RAP, IL1R1, IL1R2, IL1RAP, IL1RAPL1, IL1RAPL2, IL27RA, IL2RA, IL33R, IL36R, LOC112443512, LOC529196,
MAS1, XCR1
